# D-ribitol-5-phosphate cytidylyltransferase activity (GO:0047349)

Organism: Homo sapiens
Source: miEAA, GO Annotations indirect mature

microRNAs (74):
hsa-miR-122-5p, hsa-miR-1267, hsa-miR-1273h-5p, hsa-miR-1288-5p, hsa-miR-129-5p, hsa-miR-149-3p, hsa-miR-1827, hsa-miR-1910-3p, hsa-miR-30b-3p, hsa-miR-30c-1-3p, hsa-miR-30c-2-3p, hsa-miR-3122, hsa-miR-3135b, hsa-miR-3194-3p, hsa-miR-338-3p, hsa-miR-3614-5p, hsa-miR-3652, hsa-miR-367-5p, hsa-miR-3672, hsa-miR-3689a-3p, hsa-miR-3689b-3p, hsa-miR-3689c, hsa-miR-3913-5p, hsa-miR-4294, hsa-miR-431-5p,
hsa-miR-4310, hsa-miR-4423-5p, hsa-miR-4430, hsa-miR-4433a-3p, hsa-miR-450a-1-3p, hsa-miR-4511, hsa-miR-4514, hsa-miR-4536-3p, hsa-miR-4666a-5p, hsa-miR-4692, hsa-miR-4728-5p, hsa-miR-4768-3p, hsa-miR-504-3p, hsa-miR-5093, hsa-miR-548a-3p, hsa-miR-548ar-3p, hsa-miR-548az-3p, hsa-miR-548b-3p, hsa-miR-548e-3p, hsa-miR-548f-3p, hsa-miR-5689, hsa-miR-5691, hsa-miR-5698, hsa-miR-570-3p, hsa-miR-6089,
hsa-miR-6500-3p, hsa-miR-6501-5p, hsa-miR-6511a-5p, hsa-miR-6513-5p, hsa-miR-6779-5p, hsa-miR-6780a-5p, hsa-miR-6785-5p, hsa-miR-6788-5p, hsa-miR-6799-5p, hsa-miR-6805-3p, hsa-miR-6808-5p, hsa-miR-6849-3p, hsa-miR-6864-3p, hsa-miR-6883-5p, hsa-miR-6893-5p, hsa-miR-7106-5p, hsa-miR-7157-5p, hsa-miR-744-3p, hsa-miR-7977, hsa-miR-8055, hsa-miR-875-3p, hsa-miR-887-5p, hsa-miR-924, hsa-miR-940
